Organism: Mus musculus
Source: Alliance of Genome Resources disease annotations
Evidence codes: IEA electronic annotation

Associated genes (1):
- Toe1 (target of EGR1, member 1 (nuclear)): implicated via orthology, IEA based on TOE1 (Hsa)

Disease: pontocerebellar hypoplasia type 7
A pontocerebellar hypoplasia that is characterized by delayed psychomotor development, hypotonia, gonadal abnormalities and respiratory failure, has material basis in autosomal recessive mutation in the TOE1 gene.
Identifier: DOID:0060276
Synonyms: PCH7
Parent terms: is a pontocerebellar hypoplasia
